# L-arginine catabolic process

Organism: Candidozyma auris
Source: Gene Ontology annotations
Aspect: biological process
Evidence codes: IEA electronic annotation

The chemical reactions and pathways resulting in the breakdown of L-arginine.

Genes annotated directly (2):
- B9J08_003517: acts upstream of or within, IEA
- B9J08_004292: acts upstream of or within, IEA

Identifier: GO:0006527
Synonyms: arginine breakdown; arginine catabolism; arginine degradation
Parent terms: is a arginine metabolic process; is a amino acid catabolic process; is a proteinogenic amino acid catabolic process
